SMC1A
Homo sapiens, Harmonizome dataset NURSA Protein-Protein Interactions

structural maintenance of chromosomes 1A. Proper cohesion of sister chromatids is a prerequisite for the correct segregation of chromosomes during cell division. The cohesin multiprotein complex is required for sister chromatid cohesion. This complex is composed partly of two structural maintenance of chromosomes (SMC) proteins, SMC3 and either SMC1B or the protein encoded by this gene. Most of the cohesin complexes dissociate from the chromosomes before mitosis, although those complexes at the kinetochore remain. Therefore, the encoded protein is thought to be an important part of functional kinetochores. In addition, this protein interacts with BRCA1 and is phosphorylated by ATM, indicating a potential role for this protein in DNA repair. This gene, which belongs to the SMC gene family, is located in an area of the X-chromosome that escapes X inactivation. Mutations in this gene result in Cornelia de Lange syndrome. Alternative splicing results in multiple transcript variants encoding different isoforms. [provided by RefSeq, Jul 2013] (NCBI Entrez Gene Database, 8243)

Link: http://www.ncbi.nlm.nih.gov/gene/8243
Set type: interacting protein
Association: protein-protein associations by co-occurrence of proteins in complexes recovered using IP-MS
Measurement: protein complex by immuno-precipitation followed by mass spectrometry

Genes (1):
- RAD21 (RAD21 cohesin complex component)
